ribophagy
Rattus norvegicus, Gene Ontology annotations

The selective degradation of mature ribosomes by macroautophagy.

Identifier: GO:0034517
Parent terms: is a macroautophagy
Aspect: biological process
Evidence codes: IBA biological aspect of ancestor; ISO sequence orthology

Genes annotated directly (2):
- Armc3 (armadillo repeat containing 3): involved in, ISO
- Rb1cc1 (RB1-inducible coiled-coil 1): involved in, IBA
